# ZNF667 (zinc finger protein 667)

Organism: Homo sapiens
Source: ChEA3, Enrichr query co-occurrence library
Content: the 300 genes that most often appear with the factor in gene lists submitted for enrichment analysis

Co-occurring genes (296):
EGR1, HOOK2, ZNF471, DLEC1, BHLHE40, DPYSL2, DDR2, FGFR1, HOOK1, LRIG1, NCOA3, PCDHB16, PXDN, FOS, FZD9, ZNF135, PDPK1, CHEK2, TXNIP, PEG3, F2R, CCN2, ID4, AURKB, HECA,
IRS2, VCAN, CXCL10, PKN1, SATB1, ABCA1, KIT, RORA, SHISA2, MAP1B, AKAP12, EPAS1, ABCB1, LPAR1, SERPINB8, NRP1, VLDLR, KLF4, ZSCAN18, SMIM29, ZNF608, SLC8A1, MME, ID3, DUSP6,
CPA4, THBS1, PDE4B, SOCS2, GNPDA1, SERPINE2, PTP4A3, PLPPR3, SGK1, DCLK1, SORBS2, CDKN1A, TGFB2, CD36, ZIK1, DUSP12, JAG1, BACH2, HHAT, IGFBP5, CCND2, VEGFA, KIF5C, DUSP4, CYFIP2,
SOX4, FBXO32, NIBAN1, NBEA, EMP1, DPYSL3, ZNF793, CHD6, MEF2C, SLC2A3, PCDH9, CELSR1, CADPS2, GNG11, TCF7L2, COLEC11, DDIT4, VSIG2, PTN, MLF2, BCL11A, ZNF415, CD44, UCHL1, MEST,
CADM1, PRKCSH, PROM1, ASNS, PCDHGA5, NEDD4L, ZNF43, PTGS2, AKR1B1, POPDC1, NPRL3, FZD7, PRNP, PKIB, BCL6, ANGPTL4, SGK3, MRTFA, KLHL24, NAP1L3, NDRG1, ZNF528, KDR, FN1, RGS2,
NEGR1, SFRP1, OSER1, ENPP5, ZFP28, HDAC9, LGALSL, SOX9, NRCAM, PIK3R1, ARRDC3, ENC1, CNTN1, ZNF677, METAP2, SLC40A1, SYT11, CXCL12, NREP, ZNF626, ATF3, GASK1B, PDK4, ZNF711, ITGB8,
PAEP, ROBO1, CDH2, FANCA, AFF3, TSPAN5, CNTNAP2, ID2, NFIB, LGALS3BP, C3, ARFGEF3, ZBTB16, EFEMP1, SALL2, CRIM1, PSAT1, PTPRS, ID1, MN1, ARRDC4, CCND1, ABTB3, TSPYL5, ADAMTS1,
ZEB2, GABRB3, MYLK, SLC22A5, TNS1, HEY1, TINAGL1, FOSB, TIMP3, ENPP4, TOX, TGFBR3, SYT1, EGFR, KCNMA1, POLR2D, ZNF610, RIPOR2, FRMD4A, COL5A1, SLC7A11, SPRY1, JUN, PCLO, ITPR1,
TMTC1, MTUS1, IGFBP3, CD200, CDC42EP3, ZNF91, FMO4, TMEM47, STC2, MYC, AKR1C3, PMEPA1, MYCBP2, CHAC1, CXXC1, TENM4, EFNB2, RAB6B, MXI1, ZNF606, PPP1R9A, ADAM12, RHOB, TGFBI, PTPRM,
NRXN1, UGT8, TP53INP1, KCNQ5, PFKFB3, BCAT1, STAC, FXYD6, BEX1, PPP1R3C, ZNF253, BTG2, ZNF439, ITM2C, NR4A3, PTPRZ1, XK, FLRT2, SOX11, AHNAK2, DAPK1, VIM, PRICKLE2, FAR2, IGF1R,
GRIK5, ZNF470, SERPINF1, PBX1, PIGU, CPAMD8, SOX5, CLU, SNTB1, BASP1, ZNF300, GPR155, GEM, RRAGD, INSIG1, PTPRU, ETS1, GPM6B, SPOCK1, JMY, FST, KLF9, SLC39A10, AUTS2, MGST1,
POLR1G, TNS3, ADCY1, NRN1, CCN1, CITED2, THRB, EDNRB, CYP1B1, TCIM, CELF2, MAFB, ANK2, MELTF, CPEB1, NT5E, BEX4, CMBL, INA, GDF15, KLF7
